# ZNF563 (zinc finger protein 563)

Organism: Homo sapiens
Source: ChEA3 tissue library, all tissues
Content: genes co-expressed with the factor in samples of this tissue

Co-expressed genes (300):
CCDC89, RP5-1147A1.1, RRP8, ZNF347, RP11-326C3.16, PEX7, ZC3H6, MTCO3P9, ACVR1C, PCDHB11, CTBS, ZNF568, GAPDHP76, TRIM73, PDCD6IPP2, COL4A4, XPNPEP3, RP11-149F8.3, AC006355.3, GPR42, ASB18, ZNF662, RP11-187C18.4, SLC44A3, RP11-33B1.1,
SPATA1, USHBP1, STOML1, RP5-1000K24.2, RP11-15G8.1, LEKR1, SLC29A4, ZBTB8B, CLLU1, RPS12P2, TCF23, RP11-307A17.2, RPL8P2, PDE6A, YWHAQP5, AC156455.2, FBXW4, ZNF280B, DRC8, PLA2G10, CRX, FBXO27, HSP90AA5P, RP11-44F14.1, NKX2-2,
RP11-169L17.3, MATCAP2, KB-1582A10.1, RP5-981L23.2, CACNA1D, PKD1L2, RP11-330M2.4, AC073052.1, RP11-188I24.1, OR7D2, MTFMT, MCF2L2, ICA1, RINL, ZKSCAN1, ZC2HC1B, RP11-568J23.1, MORN3, CTC-281F24.3, CTD-2568A17.1, RGPD5, FBXO48, ZNF713, SLC9B1, RABGGTA,
RDH13, TSLIG3C, MRPL50, CLDN12, SEC14L6, RPL17P49, DZANK1, RP11-177B4.1, SAG, SYT14, RP11-460G11.2, PINLYP, PCDHGB8P, KCNH6, CFAP92, CABP4, CCDC30, QRSL1P3, EXOSC6, FAM9C, FAM221A, CEP76, AP006285.1, AP006285.2, ACOXL,
TMC1, MPV17L, ANKRD10, ADRA1A, CNR2, CTD-2547L16.3, FAM47E, PTGR2, WNT9B, ZNF793, SLC19A4P, OXT, AC110926.4, TBXA2R, RP11-805L22.2, RBM41, PHKA2, NCMAP, CCNB3P1, CMB9-22P13.1, HMGN2P46, TMEM236, RP11-1021N1.1, CTD-2583A14.9, FAM76A,
CASP16P, RC3H1, IZUMO2, RP11-77H9.1, TTR, ZNF99, ZNF665, PSTK, PLEKHD1, HMGB1P8, FOXL2NB, OPRD1, RPL15P18, ZNF789, HSD17B14, CTD-2521M24.4, SRARP, C2orf92, PRPF38A, AP4S1, PPP1CB, CTD-2554C21.2, HTN1, ZNF674, PCDHB13,
POLN, LHFPL5, ZYG11A, RPS7P14, BLOC1S3, RP11-1016B18.1, RP11-820K3.3, SERPINA10, THAP5, CFAP97D1, KB-1980E6.2, SPACA7, OR1AB1P, CHRNB4, BLOC1S4, SPRYD4, FHIT, PCDHGA8, SSR4, GCG, GTF2IP7, GRTP1, RP11-586D19.1, FLJ42102, C2orf81,
TADA2A, OLA1P3, OCLM, RNFT2, ZNF835, RP11-484L7.2, SLC12A8, GUSBP3, PTEN, ZNF169, DOCK8-AS1, AIG1, TPD52, RP11-568K15.1, ZNF430, BCAS4, SLC16A4, RP11-566K19.12, IL18RAP, TEX13C, CA5B, SH3YL1, HCAR1, PAAF1, TMEM266,
AC010287.1, SLC14A2, OPA3, TUBGCP4, FAAP24, CD300LD, POMC, RHBG, RIN2, CATSPERG, MYCBPAP, RP11-455G16.1, ZBTB8A, ZNF470, CCDC150, UCN3, RP11-617J18.1, SMIM31, ANAPC16, RP11-386I23.1, PHYHD1, GEMIN6, RP11-153M7.3, NPFFR1, ASB4,
EFCAB3, ZDHHC15, CLRN1, ZNF891, GSTO2, NMNAT1, PEX11G, RPH3AL, OTUD6A, IDO2, TMED4, TAF8, CRPPA, CH17-13I23.1, ADAM29, KIR3DX1, ALG14, F2RL3, STMND1, LRRC36, GALR1, SLC38A4, RP11-463D19.2, RPAIN, PRXL2C,
RP11-927P21.5, ADGRD2, HLA-L, ACTG1P9, KCNG4, P2RX5-TAX1BP3, PHKG1, PCDHB1, AC016712.1, FBXW12, SCG5, TSPYL1, C2orf68, SAMD4A, HINFP, IL12RB1, AC006386.1, AC012005.1, ZNF814, TRMT10B, OCLN, SFXN2, CCDC38, CACUL1, VPS37D,
ZNF726, RNF170, ZNF716, ZNF442, AL645728.1, STPG1, SLC22A11, RP11-608O8.2, MPPE1, RP1-217P22.2, C5AR2, SLC16A12, TMEM116, ANKRD65, FAM227A, CIBAR1P2, ZNF157, NPM1P49, GSTT4, COX7B, HDAC8, TADA1, EEF1B2P3, RPLP0P2, APOC1P1
